Organism: Gallus gallus
Source: Gene Ontology annotations
Aspect: molecular function
Evidence codes: IEA electronic annotation

Genes annotated directly: enables, IEA (7):
- P2RX1
- P2RX2
- P2RX3
- P2RX4
- P2RX5
- P2RX6
- P2RX7

Further genes annotated to more specific terms (12):
P2RY14, P2RY6, P2RY2, P2RY13, GPR34, P2RY4, PTAFR, GPR87, GPR171, P2RY12, P2RY8, P2RY1

GO term: purinergic nucleotide receptor activity
Combining with a purine nucleotide and transmitting the signal from one side of the membrane to the other to initiate a change in cell activity.
Identifier: GO:0001614
Synonyms: purinoceptor; purinoreceptor
Parent terms: is a nucleotide receptor activity
Child terms with annotated genes: G protein-coupled purinergic nucleotide receptor activity (12)
